TG(20:4(5Z,8Z,11Z,14Z)/20:5(5Z,8Z,11Z,14Z,17Z)/22:5(4Z,7Z,10Z,13Z,16Z))
Homo sapiens, Harmonizome dataset HMDB Metabolites of Enzymes

Link: http://www.hmdb.ca/metabolites/HMDB54301
Set type: metabolite
Association: protein-metabolite associations by manual literature curation
Measurement: association by literature curation

Genes (34):
- MTTP (microsomal triglyceride transfer protein)
- LIPF (lipase F, gastric type)
- PNLIP (pancreatic lipase)
- SLC27A1 (solute carrier family 27 member 1)
- DGAT2 (diacylglycerol O-acyltransferase 2)
- CEL (carboxyl ester lipase)
- DGAT1 (diacylglycerol O-acyltransferase 1)
- CD36 (CD36 molecule (CD36 blood group))
- MOGAT3 (monoacylglycerol O-acyltransferase 3)
- CPT2 (carnitine palmitoyltransferase 2)
- PNPLA4 (patatin like domain 4, phospholipase and triacylglycerol lipase)
- PLB1 (phospholipase B1)
- APOE (apolipoprotein E)
- CES1 (carboxylesterase 1)
- CPT1A (carnitine palmitoyltransferase 1A)
- CETP (cholesteryl ester transfer protein)
- LIPE (lipase E, hormone sensitive type)
- PNPLA3 (patatin like domain 3, 1-acylglycerol-3-phosphate O-acyltransferase)
- LIPG (lipase G, endothelial type)
- APOA1 (apolipoprotein A1)
- LIPA (lipase A, lysosomal acid type)
- APOA5 (apolipoprotein A5)
- PNLIPRP1 (pancreatic lipase related protein 1)
- CPT1B (carnitine palmitoyltransferase 1B)
- LPL (lipoprotein lipase)
- MGLL (monoglyceride lipase)
- MOGAT1 (monoacylglycerol O-acyltransferase 1)
- LIPC (lipase C, hepatic type)
- PNLIPRP2 (pancreatic lipase related protein 2 (gene/pseudogene))
- P4HB (prolyl 4-hydroxylase subunit beta)
- APOC3 (apolipoprotein C3)
- APOB (apolipoprotein B)
- APOA4 (apolipoprotein A4)
- MOGAT2 (monoacylglycerol O-acyltransferase 2)
